Disease: familial episodic pain syndrome 3
Species: Homo sapiens
Database: Rat Genome Database disease ontology annotations
Description: A familial episodic pain syndrome characterized by early childhood onset of intense episodic pain mainly affecting the distal lower extremities, but sometimes also the upper extremities, with pain cycles lasting several days and exacerbated by fatigue that has material basis in heterozygous mutation in the SCN11A gene on chromosome 3p22.
Identifier: DOID:0111731
Synonyms: FAMILIAL EPISODIC PAIN SYNDROME WITH PREDOMINANTLY LOWER LIMB INVOLVEMENT; FEPS3
Parent terms: is a autosomal dominant disease; is a familial episodic pain syndrome
Evidence codes: IAGP association of genotype and phenotype; ISS sequence or structural similarity

Genes annotated directly (1):
- SCN11A (sodium voltage-gated channel alpha subunit 11): IAGP from ClinVar; IAGP from OMIM; IAGP from ClinVar PMID:17576681; 5 more
